# positive regulation of ureteric bud formation

Organism: Sus scrofa
Source: Gene Ontology annotations
Aspect: biological process
Evidence codes: IEA electronic annotation

Any process that increases the rate or extent of the developmental process pertaining to the initial formation of the ureteric bud from the Wolffian duct.

Genes annotated directly (3):
- GATA3 (GATA binding protein 3): involved in, IEA
- GDNF (glial cell derived neurotrophic factor): involved in, IEA
- SIX4 (SIX homeobox 4): involved in, IEA

Identifier: GO:0072107
Parent terms: is a regulation of ureteric bud formation; is a positive regulation of animal organ morphogenesis; is a positive regulation of epithelial tube formation
Regulates: positively regulates ureteric bud formation
